Organism: Homo sapiens
Source: Harmonizome dataset DISEASES Text-mining Gene-Disease Association Evidence Scores
Set type: disease
Association: gene-disease associations from automated text-mining of biomedical literature
Measurement: association by text-mining

Genes (72):
FOXL2, FOXP2, EIF4E3, UBE3B, SCARF2, GPR27, COPB2, GMEB1, GDF9, MRPS22, SOX14, NR2C1, CDIPT, CXXC4, ALX3, KAT6B, ZIC4, FSHR, MED12, RP9, TBX20, ZIC1, FOXP1, DDT, CXXC5,
MMP23B, CRYAA, BCL9, ZFPM2, TWIST2, PIAS1, OXA1L, ALX4, MASP1, FLAD1, PTER, CHST14, PMM2, RBP1, PROK2, SEPTIN9, GJA4, SHOX, HEY1, AIRE, RECQL4, ATM, HMOX2, BANF1, SRY,
FBN2, IGFBP5, GALT, RUNX1T1, CYP19A1, LATS1, LAX1, ATR, PML, UBE3A, FST, C1QBP, CREM, MCM8, APPL1, GOLPH3, IKBKG, PAX5, PPT1, SOX9, PAX3, NOTCH1

Gene set: blepharophimosis
